Preauricular dimple
Homo sapiens, DisGeNET, all sources

UMLS: C0266610
Class: Congenital Abnormality

Score 0.1 to 0.3 (40):
- SIX1 (SIX homeobox 1)
- JAG1 (jagged canonical Notch ligand 1)
- ANK1 (ankyrin 1)
- RERE (arginine-glutamic acid dipeptide repeats)
- NKX2-5 (NK2 homeobox 5)
- CTBP1 (C-terminal binding protein 1)
- EYA1 (EYA transcriptional coactivator and phosphatase 1)
- GPC4 (glypican 4)
- GATA4 (GATA binding protein 4)
- GATA6 (GATA binding protein 6)
- GDF1 (growth differentiation factor 1)
- GJA5 (gap junction protein alpha 5)
- GPC3 (glypican 3)
- KCNJ2 (potassium inwardly rectifying channel subfamily J member 2)
- LETM1 (leucine zipper and EF-hand containing transmembrane protein 1)
- MITF (melanocyte inducing transcription factor)
- PAX1 (paired box 1)
- SALL1 (spalt like transcription factor 1)
- TBX1 (T-box transcription factor 1)
- TFAP2A (transcription factor AP-2 alpha)
- UBE2A (ubiquitin conjugating enzyme E2 A)
- KDM6A (lysine demethylase 6A)
- WHCR (Wolf-Hirschhorn syndrome)
- NSD2 (nuclear receptor binding SET domain protein 2)
- KAT6A (lysine acetyltransferase 6A)
- KMT2D (lysine methyltransferase 2D)
- EIF2AK3 (eukaryotic translation initiation factor 2 alpha kinase 3)
- CITED2 (Cbp/p300 interacting transactivator with ED-rich tail 2)
- STAG2 (STAG2 cohesin complex component)
- CPLX1 (complexin 1)
- SPECC1L (sperm antigen with calponin homology and coiled-coil domains 1 like)
- ZFPM2 (zinc finger protein, FOG family member 2)
- AUTS2 (activator of transcription and developmental regulator AUTS2)
- RAB23 (RAB23, member RAS oncogene family)
- FGFRL1 (fibroblast growth factor receptor like 1)
- XYLT2 (xylosyltransferase 2)
- NKX2-6 (NK2 homeobox 6)
- GATA5 (GATA binding protein 5)
- B3GLCT (beta 3-glucosyltransferase)
- GSC (goosecoid homeobox)
